Pathway: Nonsense Mediated Decay (NMD) enhanced by the Exon Junction Complex (EJC)
Species: Rattus norvegicus
Database: Reactome, Enrichment Map gene sets
Identifier: 10185783
Note: members projected from human orthologs

Genes (123):
- Rpl35 (ribosomal protein L35)
- Rps19 (ribosomal protein S19)
- Rps25 (ribosomal protein s25)
- Ncbp1 (nuclear cap binding protein subunit 1)
- Rps4x (ribosomal protein S4, X-linked)
- Rpl39l1 (ribosomal protein L39 like 1)
- Upf1 (UPF1, RNA helicase and ATPase)
- Rps28 (ribosomal protein S28)
- Gspt1 (G1 to S phase transition 1)
- Rpl23 (ribosomal protein L23)
- AABR07060610.1
- Rpl10 (ribosomal protein L10)
- Rps3 (ribosomal protein S3)
- Smg1 (SMG1, nonsense mediated mRNA decay associated PI3K related kinase)
- Dcp1a (decapping mRNA 1A)
- Rpl37 (ribosomal protein L37)
- Rpl13a (ribosomal protein L13A)
- Rps18 (ribosomal protein S18)
- Rps7 (ribosomal protein S7)
- Rps15a (ribosomal protein S15a)
- Rps8 (ribosomal protein S8)
- Rpl14 (ribosomal protein L14)
- Rpl24 (ribosomal protein L24)
- LOC134480579 (large ribosomal subunit protein eL21-like)
- Rpl26 (ribosomal protein L26)
- Smg8 (SMG8 nonsense mediated mRNA decay factor)
- Etf1 (eukaryotic translation termination factor 1)
- Rpl36a (ribosomal protein L36A)
- Rps2 (ribosomal protein S2)
- Rpl27a (ribosomal protein L27A)
- Rpl18 (ribosomal protein L18)
- Upf2 (UPF2, regulator of nonsense mediated mRNA decay)
- Rpl3l (ribosomal protein L3-like)
- Rps15 (ribosomal protein S15)
- Rpl28 (ribosomal protein L28)
- Rpl22l1 (ribosomal protein L22 like 1)
- Rps26 (ribosomal protein S26)
- Ppp2r2a (protein phosphatase 2, regulatory subunit B, alpha)
- Rpl10l (ribosomal protein L10 like)
- Rpl18a (ribosomal protein L18A)
- Rpl11 (ribosomal protein L11)
- Rpl27al3 (ribosomal protein L27A like 3)
- Rps11 (ribosomal protein S11)
- Rpl31 (ribosomal protein L31)
- Rpl29 (ribosomal protein L29)
- Rpl23al1 (ribosomal protein L23A like 1)
- Rpl3 (ribosomal protein L3)
- Rps4x-ps13 (ribosomal protein S4, X-linked, pseudogene 13)
- LOC100910714 (60S ribosomal protein L36a-like)
- Rpl10a (ribosomal protein L10A)
- Magoh (mago homolog, exon junction complex subunit)
- Rpl5 (ribosomal protein L5)
- Rps27 (ribosomal protein S27)
- Rpl9 (ribosomal protein L9)
- Rbm8a (RNA binding motif protein 8A)
- Rpl39 (ribosomal protein L39)
- Rpl12-ps2 (ribosomal protein L12, pseudogene 2)
- Ubbl1 (ubiquitin B like 1)
- Rps16 (ribosomal protein S16)
- Rpl22 (ribosomal protein L22)
- Rplp0 (ribosomal protein lateral stalk subunit P0)
- Rpl30 (ribosomal protein L30)
- Magohb (mago homolog B, exon junction complex subunit)
- Rpl34 (ribosomal protein L34)
- Rpl7 (ribosomal protein L7)
- Rps5 (ribosomal protein S5)
- Rps12l8 (ribosomal protein S12 like 8)
- Rps6 (ribosomal protein S6)
- Rpl4 (ribosomal protein L4)
- Smg5 (SMG5 nonsense mediated mRNA decay factor)
- Rpl19 (ribosomal protein L19)
- Rps14 (ribosomal protein S14)
- Rpl12 (ribosomal protein L12)
- Rplp1 (ribosomal protein lateral stalk subunit P1)
- Upf3b (UPF3B, regulator of nonsense mediated mRNA decay)
- Rps21 (ribosomal protein S21)
- Rpl36al1 (ribosomal protein L36A like 1)
- Rps24 (ribosomal protein S24)
- Pnrc2 (proline-rich nuclear receptor coactivator 2)
- Ppp2ca (protein phosphatase 2 catalytic subunit alpha)
- Upf3a (UPF3A, regulator of nonsense mediated mRNA decay)
- Fau (FAU ubiquitin like and ribosomal protein S30 fusion)
- Rps13 (ribosomal protein S13)
- Rnps1 (RNA binding protein with serine rich domain 1)
- Smg6 (SMG6 nonsense mediated mRNA decay factor)
- Ppp2r1a (protein phosphatase 2 scaffold subunit A alpha)
- Ncbp2 (nuclear cap binding protein subunit 2)
- Rps29 (ribosomal protein S29)
- Rpl35al8 (ribosomal protein L35A like 8)
- AABR07029195.1
- Rps23 (ribosomal protein S23)
- Rpl17 (ribosomal protein L17)
- Rps9 (ribosomal protein S9)
- LOC120097744 (60S ribosomal protein L37-like)
- Rps20 (ribosomal protein S20)
- Rps26-ps13 (ribosomal protein S26, pseudogene 13)
- Rpl6 (ribosomal protein L6)
- Rpl12l2 (ribosomal protein L12 like 2)
- Eif4a3 (eukaryotic translation initiation factor 4A3)
- Rpl27 (ribosomal protein L27)
- Rps27a (ribosomal protein S27a)
- Rps3a (ribosomal protein S3a)
- Rpl13 (ribosomal protein L13)
- Rpl36l3 (ribosomal protein L36 like 3)
- Smg7 (SMG7 nonsense mediated mRNA decay factor)
- Rpl7a (ribosomal protein L7A)
- Rpl8 (ribosomal protein L8)
- Eif4g1 (eukaryotic translation initiation factor 4 gamma 1)
- Rps10 (ribosomal protein S10)
- ENSRNOG00000068086
- Gspt2 (G1 to S phase transition 2)
- Rpsa (ribosomal protein SA)
- Casc3 (CASC3 exon junction complex subunit)
- Rps27l (ribosomal protein S27-like)
- Smg9 (SMG9 nonsense mediated mRNA decay factor)
- Rps17 (ribosomal protein S17)
- LOC120093247 (60S ribosomal protein L29-like)
- Rpl15 (ribosomal protein L15)
- Rpl9l2 (ribosomal protein L9 like 2)
- Rpl38 (ribosomal protein L38)
- Pabpc1 (poly(A) binding protein, cytoplasmic 1)
- Rpl32 (ribosomal protein L32)
- Rplp2 (ribosomal protein lateral stalk subunit P2)
